GOBP_IMMUNE_RESPONSE_IN_GUT_ASSOCIATED_LYMPHOID_TISSUE
Homo sapiens, MSigDB 2026.2.Hs, GO biological process

immune response in gut-associated lymphoid tissue

Exact source: GO:0002387

Members (7):
BPIFA1, ITGA4, ITGB7, PRDM16, RORC, ZBTB16, ZBTB46
